PMC6824562-pone.0224148.s009.xlsx-CR DOWN VS CS-GeneNames
Homo sapiens, Enrichr library Rummagene signatures

Study: PMC6824562
Set type: gene sets mined from supplementary tables of open-access papers
Resource: https://rummagene.com/

Labelled down (24):
- API5 (apoptosis inhibitor 5)
- BCLAF1 (BCL2 associated transcription factor 1)
- CLNS1A (chloride nucleotide-sensitive channel 1A)
- CTR9 (CTR9 component of Paf1/RNA polymerase II complex)
- DDB2 (damage specific DNA binding protein 2)
- DDX24 (DEAD-box helicase 24)
- DKC1 (dyskerin pseudouridine synthase 1)
- GBF1 (golgi brefeldin A resistant guanine nucleotide exchange factor 1)
- HNRNPD (heterogeneous nuclear ribonucleoprotein D)
- KRR1 (KRR1 small subunit processome component)
- LSM14A (LSM14A mRNA processing body assembly factor)
- NAF1 (nuclear assembly factor 1 ribonucleoprotein)
- NAP1L4 (nucleosome assembly protein 1 like 4)
- NOP56 (NOP56 ribonucleoprotein)
- NPM1 (nucleophosmin 1)
- PAXX (PAXX non-homologous end joining factor)
- RBBP6 (RB binding protein 6, ubiquitin ligase)
- SMARCC1 (SWI/SNF related BAF chromatin remodeling complex subunit C1)
- SRRM1 (serine and arginine repetitive matrix 1)
- SRRM2 (serine/arginine repetitive matrix 2)
- SSB (small RNA binding exonuclease protection factor La)
- TCOF1 (treacle ribosome biogenesis factor 1)
- TJP1 (tight junction protein 1)
- ZRANB2 (zinc finger RANBP2-type containing 2)
